Organism: Homo sapiens
Source: Human Phenotype Ontology gene annotations

Genes with this phenotype in their diseases (4):
- CYP1B1 (cytochrome P450 family 1 subfamily B member 1): Juvenile glaucoma (ORPHA:98977, very rare)
- EFEMP1 (EGF-like fibulin extracellular matrix protein 1): Juvenile glaucoma (ORPHA:98977, very rare)
- HBB (hemoglobin subunit beta): Sickle cell anemia (ORPHA:232, occasional)
- MYOC (myocilin): Juvenile glaucoma (ORPHA:98977, very rare)

Phenotype: Retinal arterial occlusion
Blockage of the retinal artery, generally associated with interruption of blood flow and oxygen delivery to the retina.
Identifier: HP:0025326
Synonyms: Retinal artery occlusion
Parent terms: is a Abnormal retinal arterial/arteriolar morphology
